GO term: nuclease activity
Species: Macaca mulatta
Database: Gene Ontology annotations
Description: Catalysis of the cleavage of ester linkages within nucleic acids.
Identifier: GO:0004518
Parent terms: is a catalytic activity, acting on a nucleic acid
Child terms with annotated genes: endonuclease activity (141); exonuclease activity (74); DNA nuclease activity (78); RNA nuclease activity (127)
Aspect: molecular function
Evidence codes: IEA electronic annotation

Genes annotated directly: enables, IEA (47):
A0A5F8A7E5, A0A5F8ALF4, A0A5F8AGV2, A0A5F8ACK1, A0A5F8A0F8, GEN1, APEX1, A0A5F8AR17, A0A5F7ZIA3, FEN1, DDX1, A0A5F8A5A2, A0A5F7ZZ89, SND1, A0A5F7ZV64, A0A5F8ARJ5, A0A5F7ZY91, A0A5F7Z7S6, GIN1, A0A5F7ZKA1, ERCC5, A0A5F7ZDG8, EXO1, A0A5F7ZTT7, ASTE1,
SLC25A16, USB1, DFFB, A0A5F7Z8Z3, A0A5F7ZWL7, A0A5F7ZBV9, A0A5F7ZA72, A0A5F7ZX02, FAN1, A0A5F7ZPG5, RNASEH1, A0A5F8ALL2, APEX2, MRE11, A0A5F8A103, A0A5F8AGL5, ZC3H12A, SCAND3, A0A5F8AFW1, DNASE1L2, A0A5F7ZZ33, NYNRIN

Further genes annotated to more specific terms (162):
MBLAC1, TATDN1, PIWIL2, PMS2, REXO5, CNOT6L, ERN1, RAD51C, NUDT16, NEIL1, RAD50, POP7, NEIL3, SUPV3L1, INTS11, DIS3L, PLD6, PIWIL1, POLRMT, SPO11, ERN2, DIS3L2, ANKLE1, MUS81, TRIR,
A0A5F7ZAL9, CNOT2, PMS1, FASTKD5, NUDT12, REXO4, MYG1, SLFN12, DNASE1, EXO5, ENDOU, RBBP8, RNASEH2A, PARN, N4BP2, EXD2, TREX1, PIWIL3, PAN3, MEIOB, DCP2, PNLDC1, SMG6, HMGA2, RPS3,
TOE1, DIS3, NEIL2, REXO2, DCLRE1A, CNOT1, ERI1, NOCT, POP1, DCLRE1B, RCL1, DNASE1L1, POLB, SWT1, ELAC2, CNOT6, LACTB2, PLD4, PRORP, RNASE7, CNOT8, SLFN14, EME2, NTHL1, RPP30,
MLH1, SLX1A, POLE, DROSHA, RPP40, APLF, OGG1, SETMAR, WRN, RNASEL, PIWIL4, LAS1L, AGO4, RNASE4, SLFN11, EXOSC10, MGME1, AEN, LOC719262, CPSF3, ENPP1, XRCC1, AGO3, ISG20, BIVM,
POLG, EME1, POP5, DNA2, MARF1, ANKZF1, REXO1, ENPP3, N4BP1, EXD3, PAN2, ERI3, ENPP2, ZC3H12B, EXD1, TSNAX, HELZ2, ERI2, SAMHD1, ERCC4, CNOT7, TATDN3, ZC3H12D, ISG20L2, RAD9A,
RNASE6, DCLRE1C, RNASE1, AGO2, XRN1, RNASE3, TBC1D13, XRN2, RNASET2, XRCC3, ELAC1, ZC3H12C, XRCC5, PLD3, NME8, PNPT1, DICER1, DNASE1L3, ZRANB3, TSEN2, NOB1, ANG, PDE12, KHNYN, EXOG,
RAG1, ERCC1, RPP38, TSEN34, DNASE2, DNASE2B, NME7, ALKBH1, DBR1, XRCC6, NME5, MRPL44
